Organism: Sus scrofa
Source: Gene Ontology annotations
Aspect: biological process
Evidence codes: IBA biological aspect of ancestor; IDA direct assay; IEA electronic annotation

Genes annotated directly (7):
- ALOX5 (arachidonate 5-lipoxygenase): involved in, IEA
- ALOX5AP (arachidonate 5-lipoxygenase activating protein): involved in, IBA; IEA
- LTA4H: involved in, IBA; IEA
- LTC4S: involved in, IBA; IEA
- MGST2 (microsomal glutathione S-transferase 2): involved in, IEA
- PLA2G1B (phospholipase A2 group IB): involved in, IDA PMID:16005851
- PLA2G5 (phospholipase A2 group V): involved in, IEA

Further genes annotated to more specific terms (1):
GGT5

GO term: leukotriene biosynthetic process
The chemical reactions and pathways resulting in the formation of leukotriene, a pharmacologically active substance derived from a polyunsaturated fatty acid, such as arachidonic acid.
Identifier: GO:0019370
Synonyms: leukotriene anabolism; leukotriene biosynthesis; leukotriene formation; leukotriene synthesis
Parent terms: is a leukotriene metabolic process; is a icosanoid biosynthetic process
Child terms with annotated genes: leukotriene D4 biosynthetic process (1); leukotriene A4 biosynthetic process (1)
